Organism: Drosophila melanogaster
Source: GTRD 18.06
Method: at least one ChIP-seq meta-cluster of the factor in the promoter, -1000 to +100 bp from the transcription start site

Bound genes (236):
lncRNA:CR43126, CG17896, ph-p, Gycbeta100B, CG8034, Ptpmeg2, CG3776, Hnf4, RpS6, CG5611, Ctr1B, prage, nebu, Ama, CG43326, nord, InR, Fer1HCH, CG13101, CG16762, mrva, jp, Gmap, Ugalt, CG8500,
Mad, CG1146, Lpin, CG34417, MED15, CG5335, CG13510, Nadk1a, Kank, lncRNA:CR45215, FBgn0028336, mir-9378, mars, scaRNA:MeU5-C46, Pax, Rok, nej, CBP, dx, Mnr, CG9522, RpS14a, CG10514, dnc, Mppe,
CG14207, Mlp84B, GAPcenA, sdt, Moe, snoRNA:Or-CD11a, lncRNA:CR45954, CG11151, RpL7A, MAPk-Ak2, Sur-8, Sptr, CG32767, CG17778, MtnE, Lmpt, Apoltp, CG3552, Ac78C, CG14100, Ten-a, CG32243, lncRNA:CR44619, t-cup, CG42307,
Obp99b, CG14853, asRNA:CR44512, CG43658, Syx4, CG1142, Src64B, chb, Setd3, Sesn, eIF1, CG43325, Mtl, Coq2, CG4297, CG15747, Rap2l, axed, MtnD, Zip99C, CG33281, CG18128, Spn, cpo, Shrm,
snoRNA:Or-aca2, CG42699, ATP7, RpS15Aa, RpL23, CG45064, Gli, MYPT-75D, twz, lncRNA:CR45809, cnn, bt, CG3437, lncRNA:CR42657, Nepl19, CG11357, CG13743, P5cr-2, CG13511, CG31174, CG13531, Nepl20, CG32115, CG45065, Chro,
CG6785, CG5254, Act5C, msi, ND-ASHI, CG1907, Dhdds, px, eEF1alpha1, elav, Myd88, Gs2, lncRNA:CR31840, CG42784, Kal1, CG4829, CG6847, Mpc1, goe, CG34133, org-1, CG31431, CG17075, eEF1gamma, CG8850,
CG43850, PKD, mir-4981, bys, snoRNA:Or-CD11c, CG5823, RpL28, CG42565, lncRNA:CR46102, RpL19, sff, RpS19a, dpr10, pds5, MtnC, bbg, MFS10, Grl40a, snoRNA:Me28S-A1322, Hrb87F, CG5541, fkh, Tob, CG5805, tRNA:Ile-AAT-1-9,
CG14965, aralar1, dao, lncRNA:CR45593, mus312, amon, Trmt6, Ssl1, pigs, snoRNA:Or-CD11b, Sodh2, lncRNA:CR44082, Regnase-1, MtnA, asRNA:CR46005, Mgstl, RpL39, asRNA:CR46194, B52, Ets96B, CG9992, eIF2Bbeta, CG42613, CG7737, Ggt-1,
Fas2, Cyp317a1, RpS10b, pip, lncRNA:CR44380, lncRNA:CR42794, lncRNA:CR45668, CG4586, Mlp60A, bgcn, CG14762, bark, Atf3, Pde6, CG32264, AsnS, Hsp83, rdgC, CG16956, RpS28b, Hexo2, RluA-1, Ent2, CG5455, FBgn0050456,
Reph, Tsp5D, Hsc70-3, CG10347, CR33222, lncRNA:CR43234, ZnT35C, l(1)G0320, moody, CG13501, Fer2LCH

Factor: MTF-1 (Metal response element-binding Transcription Factor-1)
